RNA polymerase I transcription regulatory region sequence-specific DNA binding
Mus musculus, Gene Ontology annotations

Binding to a specific sequence of DNA that is part of a regulatory region that controls the transcription of a gene or cistron by RNA polymerase I.

Identifier: GO:0001163
Parent terms: is a transcription cis-regulatory region binding
Child terms with annotated genes: RNA polymerase I core promoter sequence-specific DNA binding (8); RNA polymerase I cis-regulatory region sequence-specific DNA binding (1)
Aspect: molecular function
Evidence codes: IDA direct assay; ISO sequence orthology; ISS sequence or structural similarity; NAS non-traceable author statement

Genes annotated directly (1):
- Cebpa (CCAAT/enhancer binding protein alpha): enables, ISO; ISS

Complexes and other annotated entities (2):
- B-WICH chromatin remodelling complex: enables, NAS PMID:23555303
- NoRC chromatin remodelling complex: enables, IDA PMID:12368916

Further genes annotated to more specific terms (8):
Rrn3, Smarca4, Smarcb1, Taf1b, Taf1c, Tbp, Ubtf, Ubtfl1
